Organism: Homo sapiens
Source: DisGeNET, all sources
Class: Disease or Syndrome

Score 0.1 to 0.3 (1):
TRPA1

Score below 0.1, mostly text-mined (11):
- MTOR (mechanistic target of rapamycin kinase)
- TRPM8 (transient receptor potential cation channel subfamily M member 8)
- CCR4 (C-C motif chemokine receptor 4)
- IL1A (interleukin 1 alpha)
- IL1B (interleukin 1 beta)
- IL1RN (interleukin 1 receptor antagonist)
- VAMP7 (vesicle associated membrane protein 7)
- MKNK1 (MAPK interacting serine/threonine kinase 1)
- HPSE (heparanase)
- TRPV2 (transient receptor potential cation channel subfamily V member 2)
- TAC4 (tachykinin precursor 4)

Disease: Cold Hypersensitivity
UMLS: C3489856
